Transcription factor: DEAF1 (DEAF1 transcription factor)
Species: Homo sapiens
Database: ChEA3 tissue library, heart
Content: genes co-expressed with the factor in samples of this tissue

Co-expressed genes (300):
NAT14, PRXL2B, ZNF775, PGLS, SLC26A11, TRPC4AP, TMEM9, RAVER1, MLST8, WDR6, SH3GLB2, FGD1, PLD3, MVB12A, IFT140, NT5C3B, SPATC1L, MARK4, SCRIB, NISCH, OTUB1, PGAM1, FBXW9, FKBP8, PFKL,
FAAP100, FBXO46, LRRC41, ATAD3A, PPP6R1, AAMP, CHCHD6, KATNB1, AP2A2, PEMT, HMG20B, BRAT1, GPS1, PTOV1, ABCA7, COPE, MAGED2, TRAF7, ZNF512B, SREBF2, EIF4EBP1, AKAP8L, RUSF1, RFXANK, AKAP17A,
ERBB2, ZNF74, FARSA, TRMT2A, STRN4, PTDSS2, LRRC75B, RHBDD3, SGSM3, CCDC102A, TCEA2, XKR8, FAM32A, WDR18, NRSN2, GNB2, DBN1, MAGEF1, MAP1S, CUTA, ZNF777, SOX12, TRAPPC6A, PIGQ, PHRF1,
MIF, DHRS13, UBA1, PGAP6, APEH, TMEM132A, FAM171A2, CYTH2, PAGR1, PUF60, INTS1, RBM42, SCAF1, PNMA8B, COX6A1, IRF2BPL, DKKL1, ZNF837, CORO7, ATG4B, PIK3R2, RGS14, VPS37D, DDR1, AGAP3,
AKR1A1, TBC1D10B, CCAR2, DHX30, SLC25A5, RASSF7, CUL7, POLDIP3, ACY1, NT5C, PCED1A, TMEM161A, TAB1, POLL, ITM2C, TADA3, BBLN, XAB2, SLC25A6, PRMT6, SMARCB1, SUPT5H, INPPL1, TBL3, STARD3,
B3GALT6, SSBP4, USP11, MMP15, RHPN1, RFNG, TOP3B, PCSK4, ARHGAP39, PABPN1, SF3A2, DDX41, LLGL1, C1orf159, PJA1, PRMT1, CNTROB, TTYH3, PPP4C, PFKP, TAF6, EHMT2, EXOC7, FANCE, BCAR1,
ARHGAP45, TYSND1, ALDH16A1, CADM4, TPI1, LRWD1, RPL29, PRKRIP1, UNC5B, TEAD3, PYGO2, IFI27L1, RTKN, CNPY3, SEPTIN9, TAF6L, VPS16, SIN3B, AKR7A2, GAK, SF3B2, CRTC1, NELFB, FBXL12, ADGRB2,
MLLT1, ZC3H3, PAK4, RAB40C, GTPBP3, GPX4, TLE6, RPL18, CDK9, LRRC14, LRRC45, DDX54, COL18A1, EDC3, NCS1, ANXA6, MUM1, BAK1, MIR1915HG, ZNF517, RHBDD2, ZDHHC12, P3H4, ZNF444, KLHDC3,
GSTP1, MAP2K2, ZNF580, ZNF446, PRKAR1B, CIC, KIFC2, BAP1, CFL1, EPHB3, AGPAT1, COASY, PFN1, DHX34, VARS2, RBM15B, ADAMTS13, PPP2R1A, MED29, WDR45B, GATA5, SLC22A17, TRIM28, DPCD, ZSWIM4,
CBX8, NELFA, ZNF692, USP22, QARS, TUBGCP2, GRB2, ADAT3, CTDP1, MED22, ARL16, ABHD12, MED24, SLC25A1, SLC26A6, DALRD3, KLF16, TM9SF4, EIF4H, EIF3I, CHERP, TCF3, REEP2, PRPF6, TBCC,
REXO4, ENO1, USP20, ADCK5, LRFN1, RUVBL2, DNPH1, SLC25A39, NDN, ARF5, ATXN7L3, ERI3, JMJD4, C8orf33, ZNF467, ANO8, REEP4, DDOST, SAMD1, LSM4, ZFPM1, TRABD, BACC1, ARPC1A, ZBTB22,
LMAN2, RHOT2, DNAL4, GALK1, PIH1D1, CCDC120, LRFN4, PIAS4, CPSF1, KDM5C, LRRC61, MAPK7, LYPLA2, PRR5, C8orf58, STRA13, ATP13A1, MGRN1, RPUSD1, CTXN1, RARA, CDC34, SAC3D1, CTBP1, CD276
